SYNTHETIC CONJUGATED ESTROGENS, A
Homo sapiens, DGIdb

Targets (4):
- ESR1 (estrogen receptor 1): TTD
- PROC (protein C, inactivator of coagulation factors Va and VIIIa): PharmGKB
- PROS1 (protein S): PharmGKB
- SERPINC1 (serpin family C member 1): PharmGKB
